Phenotype: failure of bone ossification
Species: Mus musculus
Database: Mouse Genome Informatics, Mammalian Phenotype annotations of single-gene genotypes
Description: failure to initiate or a block in the process of the formation of bone or of a bony substance, or the conversion of fibrous tissue or of cartilage into bone or a bony substance
Identifier: MP:0008274
Synonyms: failure of bone biosynthesis; failure of bone formation
Parent terms: is a abnormal bone ossification
Child terms with annotated genes: failure of endochondral bone ossification (7); failure of intramembranous bone ossification (3)

Genes whose perturbation gives this phenotype (7):
- Ccd (cleidocranial dysplasia): Ccd/Ccd<+>
- Hhat (hedgehog acyltransferase): Hhat<Tg(TFAP2A-cre)1Will>/Hhat<Tg(TFAP2A-cre)1Will> PMID:23055936
- Ostm1 (osteopetrosis associated transmembrane protein 1): Ostm1<gl>/Ostm1<gl>
- Phospho1 (phosphatase, orphan 1): Phospho1<m1Jlm>/Phospho1<m1Jlm> PMID:20684022
- Slc13a4 (solute carrier family 13 (sodium/sulfate symporters), member 4): Slc13a4<tm1a(EUCOMM)Wtsi>/Slc13a4<tm1a(EUCOMM)Wtsi> PMID:26292834
- Sp7 (Sp7 transcription factor 7): Sp7<tm1.1Rnis>/Sp7<tm1.1Rnis> PMID:22869368
- Trip11 (thyroid hormone receptor interactor 11): Trip11<m1Mawa>/Trip11<m1Mawa> PMID:20089971

Further genes annotated to more specific terms (8):
- Fgfr3 (fibroblast growth factor receptor 3)
- Foxc1 (forkhead box C1)
- Gli3 (GLI-Kruppel family member GLI3)
- Hdac8 (histone deacetylase 8)
- Mef2c (myocyte enhancer factor 2C)
- Memo1 (mediator of cell motility 1)
- Nsd2 (nuclear receptor binding SET domain protein 2)
- Pds5a (PDS5 cohesin associated factor A)
